Organism: Homo sapiens
Source: ChEA3 tissue library, osteoblast
Content: genes co-expressed with the factor in samples of this tissue

Co-expressed genes (300):
BICC1, UBR5, DSE, CEP85L, N4BP2, MARCKS, CSNK1A1, ATG2B, ZBED6, KANSL1L, ECPAS, PRDM5, NBAS, ZSCAN23, TBL1XR1, DYNC2H1, AC000367.1, ZNF772, RNF169, IL6ST, CCDC144CP, HSPD1P11, FBXL4, ZBTB20, ZNF805,
AC092881.1, HERC1, TXLNA, MGA, GPC6, LRBA, IRF2BP2, MYCBP2, ICA1L, TENM4, RP11-484L7.2, SPG11, RP11-317B17.4, ATL3, SHOC1, RHOBTB3, SMG1P1, GCSAML, PTPN13, USP34, BIRC6, IL7, INSR, BRWD1, TCP11L2,
OMG, DENND4C, PPP3CA, PHB1P2, CCDC7, PTEN, HECTD1, APLF, SPIN1, TNKS, KMT2C, ARHGAP12, ZNF141, H2AC15, KIF27, PALS2, SMG1P3, SLC30A7, KLHL11, STON2, ZNF782, SMAD4, PCDH18, KIAA0513, ATM,
KDM5A, BLTP1, ERCC6L2, VPS13D, PTPN14, ANGEL2, SLCO4C1, CSPG4P11, KIAA0825, CEP350, VPS13C, STK17B, SBF2, TULP4, TRPS1, HIPK3, SP3, RP11-8L18.3, ZNF460, RP11-410C4.2, HLA-Z, TRIM17, RP4-777G9.1, ZZZ3, ELOBP4,
TAS2R9, HSBP1P1, RAB37, H4C4, TRPM7, RP11-176H8.1, CTD-2008O4.1, RP11-81B10.2, AC069213.4, ANKRD36C, HECA, RP11-277I20.2, SETX, BMP2K, RTL1, KCNJ13, RP11-272L13.4, RP11-767L7.2, RP11-43D4.2, AP000769.1, TIGD1, RIMKLBP2, RP11-666A8.11, FUT8, ILF2P1,
PAPOLG, FOXP1, NFU1P2, TMEM64, TRAPPC2P2, HAPSTR1, RP5-916O11.3, RP11-307N16.6, DYRK1A, PHF3, CHCHD4P5, STXBP5, SLC25A47P1, SLC2A3P2, AC005086.3, H4C2, RPL18P10, H2AC20, DPY19L1P2, CFL1P3, RPS16P5, RP1-102G20.4, GGNBP1, TNRC6B, RP13-461N9.2,
MTRNR2L10, KLHL24, SNRPGP18, RPL36AP48, CTB-159G17.4, RBM15, EVI2A, PRR13P1, DUTP7, UHRF2P1, TECRL, RPL17P17, TTC34, RPS3AP42, AP000857.2, HLA-DPB2, RIMBP3C, RP11-3K24.3, H4C5, GPR22, SHPRH, BMS1P22, H2AC21, EIF4B, MTSS1,
RP11-124L9.1, ACAP2, FBXO21, AC004945.1, OR3D1P, VNN3P, RPS26P5, AC083875.2, MED13L, TRAJ5, PCDHGB9P, MTRNR2L1, RPL21P23, MLH3, CCDC171, PLCG2, SLFN5, RP11-420B22.2, RP11-453N18.1, AC074375.1, ZNF236, TAS2R30, TMEM14EP, SUMO2P14, RP11-144O23.22,
B3GAT1, ZSCAN31, APOBEC4, DNAH7, AC007327.6, ZNF442, DAOA, TBC1D5, RP11-5N19.3, RP3-453I5.2, ERBIN, CEP162, PTPRQ, PCNAP1, CATSPERT, RP11-170N16.2, SNX2P2, ANKRD36, RP11-21M7.2, RP11-225N10.3, AL358113.1, FAM204CP, NOTCH2, FMO3, NCOA2,
GPR137C, CDH11, IPO8P1, RP11-532F6.2, ZNF436, AC093084.1, EIF4E2P1, RP11-393I2.2, MIB1, PIAS2, RBMS3, AC096921.2, H2AC4, RLIMP1, RAB5CP1, H1-5, STXBP4, EPM2AIP1, MARK2P8, PSD3, MAPK9, BLID, ADGB, CTC-527H23.1, USP3,
RP11-673D15.8, DSEL, MTRNR2L13, MTRNR2L12, H2AC7, CTB-20D2.1, RP11-454F8.2, MKRN5P, RP11-631M6.3, RP11-397P13.6, ZFX, PYGO1, UBE4A, H4C16, UBE4B, H4C6, COX6CP15, MALT1, RP11-157K17.5, SZT2, MTRNR2L8, RP11-445J14.1, SEBOX, OR7E13P, RP11-673D15.7,
H2BC3, TDRD3, ARIH1, RP11-613M10.8, RP11-2J18.1, AC121251.1, TATDN1P1, TMEM33, ZNF484, PCM1, RPL9P16, XRN1, ATMIN, KATNBL1P2, DST, TTN, H1-4, RP11-100G15.12, BAZ2B, PTPRS, RP11-351O1.4, SPATA31G1, RP11-795J1.2, TNPO1P1, ATP8A2P2

Transcription factor: BNC2 (basonuclin zinc finger protein 2)
